GOBP_REGULATION_OF_PROTEIN_TARGETING_TO_MEMBRANE
Homo sapiens, MSigDB 2026.2.Hs, GO biological process

regulation of protein targeting to membrane

Exact source: GO:0090313

Members (28):
- AKT2 (AKT serine/threonine kinase 2)
- ANK3 (ankyrin 3)
- C2CD5 (C2 calcium dependent domain containing 5)
- CEMIP (cell migration inducing hyaluronidase 1)
- CHP1 (calcineurin like EF-hand protein 1)
- CIB1 (calcium and integrin binding 1)
- DMTN (dematin actin binding protein)
- ERBB2 (erb-b2 receptor tyrosine kinase 2)
- FYN (FYN proto-oncogene, Src family tyrosine kinase)
- GDI1 (GDP dissociation inhibitor 1)
- HPCA (hippocalcin)
- HRAS (HRas proto-oncogene, GTPase)
- INPP5K (inositol polyphosphate-5-phosphatase K)
- ITGAM (integrin subunit alpha M)
- ITGB1BP1 (integrin subunit beta 1 binding protein 1)
- ITGB2 (integrin subunit beta 2)
- KCNB1 (potassium voltage-gated channel subfamily B member 1)
- KCNE1 (potassium voltage-gated channel subfamily E regulatory subunit 1)
- MIEF1 (mitochondrial elongation factor 1)
- MIEF2 (mitochondrial elongation factor 2)
- MTCL1 (microtubule crosslinking factor 1)
- PAK1 (p21 (RAC1) activated kinase 1)
- PDZK1 (PDZ domain containing 1)
- PRNP (prion protein (Kanno blood group))
- STOM (stomatin)
- TCAF1 (TRPM8 channel associated factor 1)
- TCAF2 (TRPM8 channel associated factor 2)
- USP17L2 (ubiquitin specific peptidase 17 like family member 2)
